M.vrp
Caenorhabditis elegans, Alliance of Genome Resources curated wild-type expression

post-embryonic cell of pedigree M.vrp

Identifier: WBbt:0007195
Parent terms: is a post-embryonic cell

Genes expressed here (4):
- mls-2 (Homeobox protein mls-2): (Nematoda Life Stage, immunohistochemistry) PMID:16107479
- hlh-8 (Twist-related protein): (Nematoda Life Stage, in situ reporter) PMID:9716413; (Nematoda Life Stage, immunohistochemistry) PMID:9716413
- lin-12 (lin-12/Notch intracellular domain): (Nematoda Life Stage, in situ reporter) PMID:8647389
- fozi-1 (Formin-homology and zinc finger domains protein 1): (Nematoda Life Stage, immunohistochemistry) PMID:17138663
